Set: abnormal myotome morphology
Species: Mus musculus (genes given as human orthologs)
Database: Harmonizome dataset MPO Gene-Phenotype Associations
Description: any structural anomaly of the mesoderm that is derived from the somite that is fated to become the musculature (Mammalian Phenotype Ontology, MP_0003939)
Link: http://www.informatics.jax.org/searches/Phat.cgi?id=MP:0003939
Set type: phenotype
Association: gene-phenotype associations from phenotyping studies of knockout mice
Measurement: association by various assays depending on phenotype

Genes (8):
- DMRT2 (doublesex and mab-3 related transcription factor 2)
- MECOM (MDS1 and EVI1 complex locus)
- MYF5 (myogenic factor 5)
- MYF6 (myogenic factor 6)
- PAX3 (paired box 3)
- PDGFRA (platelet derived growth factor receptor alpha)
- RIPPLY2 (ripply transcriptional repressor 2)
- TCF15 (transcription factor 15)
